Organism: Homo sapiens
Source: Harmonizome dataset GO Biological Process Annotations
Set type: biological process
Association: gene-biological process associations from curated gene annotations
Measurement: association by literature curation

Genes (38):
- WNK2 (WNK lysine deficient protein kinase 2)
- DUSP6 (dual specificity phosphatase 6)
- NLRP12 (NLR family pyrin domain containing 12)
- ADIPOQ (adiponectin, C1Q and collagen domain containing)
- PTPN2 (protein tyrosine phosphatase non-receptor type 2)
- DAB2IP (DAB2 interacting protein)
- PTPN1 (protein tyrosine phosphatase non-receptor type 1)
- TBC1D10C (TBC1 domain family member 10C)
- SPRY1 (sprouty RTK signaling antagonist 1)
- DUSP1 (dual specificity phosphatase 1)
- CSK (C-terminal Src kinase)
- ANKRD26 (ankyrin repeat domain 26)
- RPS6KA6 (ribosomal protein S6 kinase A6)
- RGS14 (regulator of G protein signaling 14)
- VRK3 (VRK serine/threonine kinase 3)
- LIF (LIF interleukin 6 family cytokine)
- TNIP1 (TNFAIP3 interacting protein 1)
- GSTP1 (glutathione S-transferase pi 1)
- C1QL4 (complement C1q like 4)
- IGF1 (insulin like growth factor 1)
- KLF4 (KLF transcription factor 4)
- RANBP9 (RAN binding protein 9)
- ITGB1BP1 (integrin subunit beta 1 binding protein 1)
- LYN (LYN proto-oncogene, Src family tyrosine kinase)
- DUSP3 (dual specificity phosphatase 3)
- PIN1 (peptidylprolyl cis/trans isomerase, NIMA-interacting 1)
- PTPRR (protein tyrosine phosphatase receptor type R)
- RAPGEF1 (Rap guanine nucleotide exchange factor 1)
- SPRY2 (sprouty RTK signaling antagonist 2)
- NDRG2 (NDRG family member 2)
- ABL1 (ABL proto-oncogene 1, non-receptor tyrosine kinase)
- MISO1 (mitochondrial inner membrane subdomain organizer 1)
- FLCN (folliculin)
- CNKSR3 (CNKSR family member 3)
- DUSP26 (dual specificity phosphatase 26)
- LMO3 (LIM domain only 3)
- NHERF1 (NHERF family PDZ scaffold protein 1)
- TLR4 (toll like receptor 4)

Gene list: negative regulation of erk1 and erk2 cascade
Any process that stops, prevents, or reduces the frequency, rate or extent of signal transduction mediated by the ERK1 and ERK2 cascade. (Gene Ontology, GO_0070373)
Link: http://amigo.geneontology.org/amigo/term/GO:0070373
